Compound: CHEMBL428402
Species: Homo sapiens
Database: DSigDB
Evidence: ChEMBL activity

Targets (1):
- ABCG2 (ATP binding cassette subfamily G member 2 (JR blood group))
